Gene set: GAR1
Organism: Saccharomyces cerevisiae
Source: YeastEnrichr library PPI Hubs BioGRID 2018
Set type: interaction partners of the named gene

Genes (105):
- BRX1 (ribosome biogenesis protein BRX1)
- CBC2 (nuclear cap-binding protein subunit CBC2)
- CBF5 (pseudouridine synthase CBF5)
- CDC28 (cyclin-dependent serine/threonine-protein kinase CDC28)
- DBP2 (DEAD-box ATP-dependent RNA helicase DBP2)
- DBP3 (RNA-dependent ATPase DBP3)
- DED1 (DEAD-box ATP-dependent RNA helicase DED1)
- DHH1 (DExD/H-box ATP-dependent RNA helicase DHH1)
- DSN1 (MIND complex subunit DSN1)
- EFG1 (Efg1p)
- ESF1 (pre-rRNA-processing protein ESF1)
- FPR4 (peptidylprolyl isomerase FPR4)
- GAR1 (H/ACA snoRNP pseudouridylase subunit GAR1)
- GCN5 (histone acetyltransferase GCN5)
- GIS2 (mRNA-binding translational activator GIS2)
- HAS1 (ATP-dependent RNA helicase HAS1)
- HHF1 (histone H4)
- HHF2 (histone H4)
- HHO1 (histone H1)
- HMT1 (protein-arginine omega-N methyltransferase HMT1)
- HTA2 (histone H2A)
- HTB1 (histone H2B)
- HTB2 (histone H2B)
- KAP104 (Kap104p)
- KRI1 (Kri1p)
- LHP1 (tRNA maturation protein LHP1)
- LOC1 (Loc1p)
- LRP1 (Lrp1p)
- LSM8 (U4/U6-U5 snRNP complex subunit LSM8)
- MAK21 (RNA-binding ribosome biosynthesis protein MAK21)
- MIS1 (trifunctional formate-tetrahydrofolate ligase/methenyltetrahydrofolate cyclohydrolase/methylenetetrahydrofolate dehydrogenase MIS1)
- MMS22 (Mms22p)
- MPT5 (Mpt5p)
- MRP7 (mitochondrial 54S ribosomal protein bL27m MRP7)
- NAF1 (RNA-binding snoRNP assembly protein)
- NHP2 (snoRNA-binding protein NHP2)
- NOC2 (mRNA-binding ribosome synthesis protein NOC2)
- NOC4 (ribosome biosynthesis protein NOC4)
- NOP1 (rRNA methyltransferase NOP1)
- NOP10 (snoRNP complex protein NOP10)
- NOP15 (rRNA-binding ribosome biosynthesis protein NOP15)
- NOP2 (rRNA (cytosine-C5-)-methyltransferase NOP2)
- NOP4 (mRNA-binding ribosome biosynthesis protein NOP4)
- NOP58 (RNA-processing protein NOP58)
- NOP6 (Nop6p)
- NOP9 (RNA-binding RNA processing protein NOP9)
- NPL3 (mRNA-binding protein NPL3)
- NSR1 (Nsr1p)
- ORC1 (origin recognition complex subunit 1)
- PAB1 (polyadenylate-binding protein)
- PDE2 (3',5'-cyclic-nucleotide phosphodiesterase PDE2)
- POL2 (DNA polymerase epsilon catalytic subunit)
- PRP4 (U4/U6-U5 snRNP complex subunit PRP4)
- PRP43 (DEAH-box ATP-dependent RNA helicase PRP43)
- PUB1 (Pub1p)
- PUF2 (Puf2p)
- PUF3 (mRNA-binding protein PUF3)
- PUF6 (Puf6p)
- PWP1 (rRNA-processing protein PWP1)
- PXR1 (telomerase inhibitor)
- RCL1 (rRNA-processing endoribonuclease)
- RLP7 (Rlp7p)
- RNT1 (ribonuclease III)
- RPA190 (DNA-directed RNA polymerase I core subunit RPA190)
- RPA43 (DNA-directed RNA polymerase I subunit RPA43)
- RPB5 (DNA-directed RNA polymerase core subunit RPB5)
- RPB7 (DNA-directed RNA polymerase II subunit RPB7)
- RPC82 (DNA-directed RNA polymerase III subunit C82)
- RPS18A (40S ribosomal protein uS13 RPS18A)
- RPS18B (40S ribosomal protein uS13 RPS18B)
- RPS9A (40S ribosomal protein uS4 RPS9A)
- RPS9B (40S ribosomal protein uS4 RPS9B)
- RRP12 (mRNA-binding protein RRP12)
- RRP5 (Rrp5p)
- SGF29 (Sgf29p)
- SHQ1 (Hsp90 cochaperone SHQ1)
- SMT3 (SUMO family protein SMT3)
- SNR10 (ncRNA)
- SNR128 (ncRNA)
- SNR17A (ncRNA)
- SNR17B (ncRNA)
- SNR19 (ncRNA)
- SNR30 (ncRNA)
- SNR35 (ncRNA)
- SNR37 (ncRNA)
- SNR4 (ncRNA)
- SNR45 (ncRNA)
- SNR84 (ncRNA)
- SPB4 (ATP-dependent RNA helicase SPB4)
- SPT7 (SAGA histone acetyltransferase complex subunit SPT7)
- SRP40 (Srp40p)
- SSB2 (Hsp70 family ATPase SSB2)
- TEF1 (translation elongation factor EF-1 alpha)
- TIF4631 (translation initiation factor eIF4G)
- TIF4632 (translation initiation factor eIF4G)
- TMA23 (Tma23p)
- TOM1 (E3 ubiquitin-protein ligase TOM1)
- TSR1 (small subunit rRNA maturation protein TSR1)
- UBP10 (ubiquitin-specific protease UBP10)
- UPA1 (putative methyltransferase)
- UPA2 (putative methyltransferase)
- URB1 (Urb1p)
- UTP20 (Utp20p)
- UTP23 (rRNA-binding ribosome biosynthesis protein UTP23)
- VAM6 (Vam6p)
